# RNA polymerase II cis-regulatory region sequence-specific DNA binding

Organism: Rattus norvegicus
Source: Gene Ontology annotations
Aspect: molecular function
Evidence codes: IBA biological aspect of ancestor; IDA direct assay; IEA electronic annotation; IGI genetic interaction; IMP mutant phenotype; ISO sequence orthology; ISS sequence or structural similarity

Binding to a specific upstream regulatory DNA sequence (transcription factor recognition sequence or binding site) located in cis relative to the transcription start site (i.e., on the same strand of DNA) of a gene transcribed by RNA polymerase II.

Genes annotated directly (61):
- Atf3 (activating transcription factor 3): enables, IDA (has input Epha1; occurs in endothelial cell) PMID:18308734; IBA; IEA; ISO
- Atf4 (activating transcription factor 4): contributes to, IEA; ISO | enables, ISS; ISO
- Atf6b (activating transcription factor 6 beta): contributes to, IEA; ISO | enables, IBA
- Cebpa (CCAAT/enhancer binding protein alpha): enables, IDA PMID:8572170; IBA; IEA
- Cebpb (CCAAT/enhancer binding protein beta): contributes to, IEA; ISO | enables, IDA PMID:8572170; IBA
- Cebpd (CCAAT/enhancer binding protein delta): enables, IDA PMID:8572170; IBA; IEA; ISO
- Ddn (dendrin): enables, IDA PMID:21911934
- Dhx36 (DEAH-box helicase 36): enables, ISS; IEA; ISO
- E2f7 (E2F transcription factor 7): enables, IEA; ISS; IBA; ISO
- Egr1 (early growth response 1): enables, IDA (has input Nr3c1; occurs in cerebral cortex) PMID:15220929; IBA; IEA; ISO
- Elk1 (ETS transcription factor ELK1): enables, IDA PMID:11557580; IEA; ISO
- Ep300 (EP300 lysine acetyltransferase): enables, IDA PMID:20702579
- Esr2 (estrogen receptor 2): enables, IDA PMID:12047722; ISO
- Fev (FEV transcription factor, ETS family member): enables, IDA PMID:9468386
- Fosl1 (FOS like 1, AP-1 transcription factor subunit): enables, IDA PMID:12371906; IBA; ISO
- Foxa2 (forkhead box A2): enables, IDA PMID:12642491; IDA PMID:20735474; IBA; ISO
- Hbp1 (HMG-box transcription factor 1): enables, IDA (has input NCBI_Gene:653361) PMID:15024088; IBA
- Hdgf (heparin binding growth factor): enables, IDA PMID:19162039
- Hes2 (hes family bHLH transcription factor 2): enables, IMP PMID:8354270; IBA; IEA
- Hivep1 (HIVEP zinc finger 1): enables, IBA; IEA
- Hivep2 (HIVEP zinc finger 2): enables, IDA (has input NCBI_Gene:6752) PMID:10207097; IBA
- Hoxb1 (homeo box B1): contributes to, IEA; ISO | enables, IBA; IEA; ISO
- Isl1 (ISL LIM homeobox 1): enables, IDA PMID:19619559; IEA; ISO
- Kcnh8 (potassium voltage-gated channel subfamily H member 8): enables, IMP PMID:12740370
- Med1 (mediator complex subunit 1): enables, IDA PMID:20702579
- Msx2 (msh homeobox 2): enables, IDA PMID:7877617; ISO
- Myog (myogenin): enables, IDA PMID:14751541; IBA; ISO
- Nfya (nuclear transcription factor Y subunit alpha): contributes to, ISO | enables, ISS; ISO
- Nfyb (nuclear transcription factor Y subunit beta): contributes to, IBA; ISO | enables, ISO
- Nfyc (nuclear transcription factor Y subunit gamma): contributes to, IBA; IEA; ISO | enables, IEA; ISO
- Nkx6-1 (NK6 homeobox 1): enables, IDA PMID:15883383; IBA
- Npas4 (neuronal PAS domain protein 4): enables, ISS; IEA; ISO
- Nr1h2 (nuclear receptor subfamily 1, group H, member 2): enables, IMP PMID:10187832; IBA; IEA; ISO
- Nr1h4 (nuclear receptor subfamily 1, group H, member 4): enables, IDA PMID:11533040; IBA; ISO
- Nr4a2 (nuclear receptor subfamily 4, group A, member 2): enables, IDA PMID:8737662; IBA; ISO
- Pax6 (paired box 6): enables, IDA PMID:20592023; IBA; IEA; ISO
- Pax8 (paired box 8): enables, IDA PMID:1508216; ISS; IBA; ISO
- Phox2a (paired-like homeobox 2a): enables, IDA PMID:8613746
- Pitx2 (paired-like homeodomain 2): enables, IDA PMID:11032870; IBA
- Pou1f1 (POU class 1 homeobox 1): enables, IMP PMID:19887646; IBA
- Pou3f1 (POU class 3 homeobox 1): enables, IDA PMID:1705013; IBA
- Preb (prolactin regulatory element binding): enables, IDA PMID:10194769
- Ptf1a (pancreas associated transcription factor 1a): enables, IDA PMID:1840677
- Rela (RELA proto-oncogene, NF-kB subunit): enables, IDA PMID:26908121; ISO
- Rfx2 (regulatory factor X2): enables, IDA PMID:16676351; IDA PMID:18247329; IBA; ISO
- Snapc3 (small nuclear RNA activating complex, polypeptide 3): contributes to, IBA
- Snapc4 (small nuclear RNA activating complex, polypeptide 4): contributes to, IBA
- Sp1 (Sp1 transcription factor): enables, IGI with UniProtKB:P01139 PMID:10362258; IDA PMID:26908121; ISS; IBA; 2 more
- Srebf1 (sterol regulatory element binding transcription factor 1): enables, IDA PMID:16407292; IBA; IEA; ISO
- Stk16 (serine/threonine kinase 16): enables, IDA PMID:10947953
- Tbx5 (T-box transcription factor 5): enables, IEA; ISS; IBA; ISO
- Tcf15 (transcription factor 15): contributes to, IEA; ISO
- Tcf3 (transcription factor 3): contributes to, ISO | enables, IBA; ISO
- Tef (TEF transcription factor, PAR bZIP family member): enables, IDA PMID:1916262; IBA
- Tfap4 (transcription factor AP-4): enables, IBA; IEA
- Tfec (transcription factor EC): enables, IDA PMID:8336698; IBA
- Top1 (DNA topoisomerase I): enables, ISS; IEA; ISO
- Tsc22d1 (TSC22 domain family, member 1): enables, IDA (has input NCBI_Gene:4880) PMID:9022669
- Usf2 (upstream transcription factor 2, c-fos interacting): enables, IDA PMID:8576131; IBA
- Usp3 (ubiquitin specific peptidase 3): enables, IDA PMID:16279867
- Zfp384 (zinc finger protein 384): enables, IDA (has input NCBI_Gene:4312) PMID:10669742

Genes annotated directly: enables, IBA (319):
Foxa3, Zfp74, Zfp507, Znf454, Zfp263, Zkscan2, Nacc1, Zfp667, Zbtb33, Rex2, Zfp286a, Gcm2, Nr1i3, Nr4a1, Zfp422, Pou5f2, Zfp954, Hoxd10, Dmtf1l2, Sp8, Foxo6, Evx1, Evx2, Kdm6b, Maf,
Zfp282, Vax2, Zfp358, Repin1, Zfp455, Skor2, Znf740, Dmrta1, Hsf3, Zscan10, Dmrt2, Sry4, Hes6, Zfp599, Ikzf5, Zfp612, Rex2l1, Hoxd11, Zfp619l1, Zfp502, Pax3, Irx5, Zfp719, Zfp27, Zfp956,
Znf660, LOC102546572, E4f1, Sox14, Zscan30, Zfp623, Giot1, Klf2, Foxb2, Pou3f3, Zfp583, Irx4, Zfp347, Zfp664, Rex2l4, Zfp120l2, Zfp433l, Nr2f2, Zfp367, Ski, Zkscan8, Creb3l4, Irf6, Zeb1, Cphx1,
Zfp523, Ovol3, Hoxd4, Nkx2-3, Mxd3, RGD1559747, Hoxb13, Zfp324, Tgif2lx2, Zfp689, Zfp865, Zbtb32, Zim1, Zfp382, Snai2, Mlxip, Zbtb43, Runx3, Zfp146, Zfp141, Creb3l3, Hoxd1, Zbtb37, Sp9, Zfp853,
Dmrtb1, Mynn, Zfp354a, Rfx1, Zfp13, Znf768, Dlx6, Zfp213, Zfp772, Dmrt1, Zkscan5, Zbtb11, Zfp296, Pax7, Zfp24, Zfp317, Zfp870, Sp6, Zfp362, LOC102547287, Irx1, Hey1, Mnt, Foxi2, Obox2,
Zfp189, Zbtb6, Zfp266, Foxk1, Sox17, Zfp647, Dmrt3, Glis2, Zic5, Pax9, Hic2, Zfp575, Zbtb9, Zscan5b, Zscan25, Hoxc10, Zbtb38, Zfp697, Myf5, Hsfy2, ENSRNOG00000069512, Sox7, Pknox2, Zfp120l1, Smad9,
Zkscan1, Prox2, Zkscan4, Zscan20, Zscan22, Zfp1007l2, Sox13, Klf11, Zfp790, Emx1, Mxd4, ENSRNOG00000070301, Zfp426, Zbtb22, Zfp46, Yy2, Foxi3, Atf1, Zfp868, Nr1i2, Myt1l, Pou6f2, Zfp280b, Hoxa3, Zfp496,
Zfp174, Rfx6, Zbtb4, Sry2, En2, Zfp212, Zfp53, Zfp431l10, Pou6f1, Rarb, Zfp775, Pbx4, Hoxa11, Zfp524, Zfp688, Klf9, Hsf5, Pou3f4, Mycs, Mxi1, Sp5, Skor1, Zfp628, Zfp251, Hlf,
Sohlh1, Obox2l2, Lyl1, Myf6, Zfp182, Zfp950l8, Zfpl, Zfp790l2, Noto, Zfp472, Zfp711, LOC103693502, Zfat, Hes5, Zfp758, Zbtb8a, Foxd2, LOC134479624, Hoxa1, Gfi1, Mycl, Egr4, Rarg, Sohlh2, Zfp354c,
Dbp, Foxo4, Zfp353, Hnf1b, Zfp764l1, Msgn1, Zbtb48, Zfp78, Zfp7, Zfp580, Zfp352, Hivep3, Zfp655, Hoxd9, Zfp652, Sry3, Zfhx2, Zfp879, Zfp3, Zfp771, Zfp260, Rfx7, Nkx2-4, Ventx, Nkx2-2,
Zfp69, Zkscan7, Nr1h5, Rsl1, Emx2, Zbtb24, Zfp534l2, Foxd3, Maff, Zfp933, Zfp276, Nhlh1, Zfp444, Zfp160, Zfp110, Irx6, Zfp710, Nkx1-1, Zfp869, Onecut3, Zfp82, Zik1, Tp63, Zfp2, LOC134484451,
Klf14, Vdr, Zfp729, Zfp764, Dmrta2, Zfp534l1, Zfp449, Thra, Zfp939, Zfp418, Zfp394, Zfp494, Zfp494l1, Klf3, Zfp57, Zbtb45, Zscan12, Znf431l5, Foxe3, Scrt1, Zfp366, Zscan2, Vax1, Zfp18, Egr3,
LOC134478826, Zfp950l16, Gfi1b, Zfp867, Zfp287, Zfp648, Hoxc5, Ikzf3, Hey2, Hoxb9, Hoxb2, Zfp341, Prrx2, Gmeb2, Snai1, Thrb, Hoxc13, Zfp431l5, Ikzf4

Genes annotated directly: enables, IBA; ISO (109):
- Arnt (aryl hydrocarbon receptor nuclear translocator)
- Atf6 (activating transcription factor 6)
- Batf3 (basic leucine zipper ATF-like transcription factor 3)
- Bhlhe40 (basic helix-loop-helix family, member e40)
- Bhlhe41 (basic helix-loop-helix family, member e41)
- Bsx (brain specific homeobox)
- Carf (calcium responsive transcription factor)
- Cc2d1a (coiled-coil and C2 domain containing 1A)
- Cebpg (CCAAT/enhancer binding protein gamma)
- Crem (cAMP responsive element modulator)
- Crx (cone-rod homeobox)
- Ctcf (CCCTC-binding factor)
- Ddit3 (DNA-damage inducible transcript 3)
- Dlx5 (distal-less homeobox 5)
- Ebf1 (EBF transcription factor 1)
- Ebf2 (EBF transcription factor 2)
- Ebf3 (EBF transcription factor 3)
- Egr2 (early growth response 2)
- Fosl2 (FOS like 2, AP-1 transcription factor subunit)
- Foxa1 (forkhead box A1)
- Foxc2 (forkhead box C2)
- Foxj1 (forkhead box J1)
- Foxp1 (forkhead box P1)
- Foxp2 (forkhead box P2)
- Foxq1 (forkhead box Q1)
- Gata6 (GATA binding protein 6)
- Gli2 (GLI family zinc finger 2)
- Gli3 (GLI family zinc finger 3)
- Grhl3 (grainyhead-like transcription factor 3)
- Hes3 (hes family bHLH transcription factor 3)
- Hhex (hematopoietically expressed homeobox)
- Hoxa2 (homeobox A2)
- Hoxa5 (homeo box A5)
- Hoxa9 (homeobox A9)
- Hsf1 (heat shock transcription factor 1)
- Ikzf1 (IKAROS family zinc finger 1)
- Irf1 (interferon regulatory factor 1)
- Jdp2 (Jun dimerization protein 2)
- Junb (JunB proto-oncogene, AP-1 transcription factor subunit)
- Kcnip3 (potassium voltage-gated channel interacting protein 3)
- Klf10 (KLF transcription factor 10)
- Klf12 (KLF transcription factor 12)
- Klf16 (KLF transcription factor 16)
- Klf17 (KLF transcription factor 17)
- Klf6 (KLF transcription factor 6)
- Lef1 (lymphoid enhancer binding factor 1)
- Lrrfip1 (LRR binding FLII interacting protein 1)
- Mafg (MAF bZIP transcription factor G)
- Mef2a (myocyte enhancer factor 2a)
- Mef2c (myocyte enhancer factor 2C)
- Mef2d (myocyte enhancer factor 2D)
- Meox2 (mesenchyme homeobox 2)
- Mitf (melanocyte inducing transcription factor)
- Mkx (mohawk homeobox)
- Mlxipl (MLX interacting protein-like)
- Myc (MYC proto-oncogene, bHLH transcription factor)
- Mycn (MYCN proto-oncogene, bHLH transcription factor)
- Myod1 (myogenic differentiation 1)
- Mzf1 (myeloid zinc finger 1)
- Nacc2 (NACC family member 2)
- Nanog (Nanog homeobox)
- Nfatc3 (nuclear factor of activated T-cells 3)
- Nfatc4 (nuclear factor of activated T-cells 4)
- Nfia (nuclear factor I/A)
- Nfix (nuclear factor I X)
- Nfkb1 (nuclear factor kappa B subunit 1)
- Nobox (NOBOX oogenesis homeobox)
- Nr1d1 (nuclear receptor subfamily 1, group D, member 1)
- Nr1h3 (nuclear receptor subfamily 1, group H, member 3)
- Nr2c1 (nuclear receptor subfamily 2, group C, member 1)
- Nr2c2 (nuclear receptor subfamily 2, group C, member 2)
- Nr2f6 (nuclear receptor subfamily 2, group F, member 6)
- Nr4a3 (nuclear receptor subfamily 4, group A, member 3)
- Nr5a2 (nuclear receptor subfamily 5, group A, member 2)
- Onecut1 (one cut homeobox 1)
- Otx1 (orthodenticle homeobox 1)
- Pou2f1 (POU class 2 homeobox 1)
- Pou3f2 (POU class 3 homeobox 2)
- Pou4f1 (POU class 4 homeobox 1)
- Pparg (peroxisome proliferator-activated receptor gamma)
- Rorb (RAR-related orphan receptor B)
- Rorc (RAR-related orphan receptor C)
- Runx1 (RUNX family transcription factor 1)
- Smad1 (SMAD family member 1)
- Smad2 (SMAD family member 2)
- Sox3 (SRY-box transcription factor 3)
- Sox4 (SRY-box transcription factor 4)
- Sox5 (SRY-box transcription factor 5)
- Sox6 (SRY-box transcription factor 6)
- Sp7 (Sp7 transcription factor)
- Srebf2 (sterol regulatory element binding transcription factor 2)
- St18 (ST18 C2H2C-type zinc finger transcription factor)
- Stat1 (signal transducer and activator of transcription 1)
- Stat4 (signal transducer and activator of transcription 4)
- Stat5a (signal transducer and activator of transcription 5A)
- Stat5b (signal transducer and activator of transcription 5B)
- Stat6 (signal transducer and activator of transcription 6)
- Tcf4 (transcription factor 4)
- Thap1 (THAP domain containing 1)
- Thap11 (THAP domain containing 11)
- Wt1 (WT1 transcription factor)
- Zbtb2 (zinc finger and BTB domain containing 2)
- Zbtb7a (zinc finger and BTB domain containing 7A)
- Zfp143 (zinc finger protein 143)
- Zfp148 (zinc finger protein 148)
- Zfp239 (zinc finger protein 239)
- Zfp42 (zinc finger protein 42)
- Zfp683 (zinc finger protein 683)
- Zkscan3 (zinc finger with KRAB and SCAN domains 3)

Genes annotated directly: enables, ISS; ISO (10):
Sars1 Tfap2a Safb Mta1 Clock Xbp1 Esrrb Thrap3 Rest Calcoco1

Genes annotated directly: enables, IEA; ISO (81):
- Atoh1 (atonal bHLH transcription factor 1)
- Zfp536 (zinc finger protein 536)
- Nsd1 (nuclear receptor binding SET domain protein 1)
- Sox15 (SRY-box transcription factor 15)
- Dnmt3a (DNA methyltransferase 3 alpha)
- Zfp692 (zinc finger protein 692)
- Tfeb (transcription factor EB)
- Srf (serum response factor)
- Maz (MYC associated zinc finger protein)
- Tbx19 (T-box transcription factor 19)
- Foxp3 (forkhead box P3)
- Tfap2e (transcription factor AP-2 epsilon)
- Elf1 (E74 like ETS transcription factor 1)
- Cdx2 (caudal type homeo box 2)
- Tardbp (TAR DNA binding protein)
- Six3 (SIX homeobox 3)
- Irf8 (interferon regulatory factor 8)
- Ezh2 (enhancer of zeste 2 polycomb repressive complex 2 subunit)
- Tead1 (TEA domain transcription factor 1)
- Elf4 (E74 like ETS transcription factor 4)
- Sub1 (SUB1 regulator of transcription)
- Kdm6a (lysine demethylase 6A)
- Tgif1 (TGFB-induced factor homeobox 1)
- Hand1 (heart and neural crest derivatives expressed 1)
- Dhx9 (DExH-box helicase 9)
- Meis1 (Meis homeobox 1)
- Suz12 (SUZ12 polycomb repressive complex 2 subunit)
- Bcl11a (BCL11 transcription factor A)
- Ets2 (ETS proto-oncogene 2, transcription factor)
- Rbpj (recombination signal binding protein for immunoglobulin kappa J region)
- Hdac5 (histone deacetylase 5)
- Ehf (ets homologous factor)
- Pax1 (paired box 1)
- Erg (ETS transcription factor ERG)
- Zfhx3 (zinc finger homeobox 3)
- Klf4 (KLF transcription factor 4)
- Rad23b (RAD23 nucleotide excision repair protein B)
- Nr2e1 (nuclear receptor subfamily 2, group E, member 1)
- Hnf4g (hepatocyte nuclear factor 4, gamma)
- Pbx3 (PBX homeobox 3)
- Nfkbiz (NFKB inhibitor zeta)
- Cdx4 (caudal type homeo box 4)
- Zfp281 (zinc finger protein 281)
- Myb (MYB proto-oncogene, transcription factor)
- Nfkb2 (nuclear factor kappa B subunit 2)
- Tfap2c (transcription factor AP-2 gamma)
- Etv6 (ETS variant transcription factor 6)
- Tfcp2 (transcription factor CP2)
- Fezf2 (Fez family zinc finger 2)
- Spic (Spi-C transcription factor)
- Atf7 (activating transcription factor 7)
- Spi1 (Spi-1 proto-oncogene)
- Sox30 (SRY-box transcription factor 30)
- Ascl5 (achaete-scute family bHLH transcription factor 5)
- Nfe2l1 (NFE2 like bZIP transcription factor 1)
- Rel (REL proto-oncogene, NF-kB subunit)
- Ctcfl1 (CCCTC-binding factor like 1)
- Figla (folliculogenesis specific bHLH transcription factor)
- Med12 (mediator complex subunit 12)
- Creb3 (cAMP responsive element binding protein 3)
- Ascl1 (achaete-scute family bHLH transcription factor 1)
- Fli1 (Fli-1 proto-oncogene, ETS transcription factor)
- Elk3 (ETS transcription factor ELK3)
- Prox1 (prospero homeobox 1)
- Msc (musculin)
- Pbx1 (PBX homeobox 1)
- Ruvbl2 (RuvB-like AAA ATPase 2)
- Chd7 (chromodomain helicase DNA binding protein 7)
- Arx (aristaless related homeobox)
- Etv2 (ETS variant transcription factor 2)
- Ago1 (argonaute RISC component 1)
- Neurog3 (neurogenin 3)
- Uty (ubiquitously transcribed tetratricopeptide repeat containing, Y-linked)
- Ascl2 (achaete-scute family bHLH transcription factor 2)
- Gabpa (GA binding protein transcription factor subunit alpha)
- Hoxd13 (homeo box D13)
- Zfp202 (zinc finger protein 202)
- Nkrf (NFKB repressing factor)
- Prdm1 (PR/SET domain 1)
- Tet3 (tet methylcytosine dioxygenase 3)
- Creb1 (cAMP responsive element binding protein 1)

Genes annotated directly: enables, IEA (7):
Cxhxorf65, Fn3krp, Hes1, Tbx1, Tbx4, Tfe3, Tlx1

Genes annotated directly: enables, ISO (139):
App, Ar, Atf2, Bcl11b, Blvra, Ccar1, Cdk9, Cdx1, Chd2, Creb3l2, Cux1, Cux2, Dux4, Eef1d, Elf3, Elk4, Epas1, Esr1, Esrra, Ets1, Etv1, Etv4, Foxc1, Foxd1, Foxk2,
Foxl2, Foxs1, Fubp1, Gata3, Gata5, Glis3, Gtf2ird1, H2az1, H3f3a, H3f3b, H3f3l1, Hcfc1, Hdac1, Hdac2, Hdac4, Hdac6, Hif1a, Hif3a, Hinfp, Hmga1, Hnrnpu, Hoxa7, Hoxc4, Hsf2, Irf7,
Kdm1a, Kdm2b, Klf13, Klf15, Klf8, Lhx2, Litaf, Max, Mecom, Mesp2, Mir208b, Mybl1, Mybl2, Myef2, Ncoa2, Neurod1, Neurod6, Nfatc1, Nfib, Nfic, Nfil3, Nkx3-1, Nkx3-2, Nlrc5, Nr3c1,
Nr6a1, Nrf1, Nrip1, Ogg1, Otx2, Pax2, Pax5, Per1, Per2, Pgr, Phox2b, Pou2f2, Pou5f1, Prdm15, Prdm4, Prdm5, Prop1, Rbbp4, Rbbp4l1, Rbl2, Rbmx, Rbmxl1, Rfx4, Rora, Runx2,
Rxra, Rxrb, Scx, Sirt1, Six2, Six4, Smarca4, Smyd3, Snai3, Sox1, Sox2, Sox21, Sp2, Spib, Tal1, Tcf7, Tead2, Tet1, Tfap2b, Tp73, Ubp1, Wbp2, Wiz, Yap1, Yy1,
Zeb2, Zfp217, Zfp219, Zfp277, Zfp335, Zfp410, Zfp644, Zfp668, Zfp746, Zfx, Zic1, Zic2, Zic3, Zscan21

Genes annotated directly: enables, IEA; IBA (12):
Rbpjl, Mga, Eomes, Tbx21, E2f5, Tbx10, E2f1, E2f3, Nfe2, E2f2, Tbx22, E2f6

Genes annotated directly: enables, IBA; IEA; ISO (116):
- Arnt2 (aryl hydrocarbon receptor nuclear translocator 2)
- Bach1 (BACH transcriptional regulator 1)
- Bach2 (BACH transcriptional regulator 2)
- Batf (basic leucine zipper ATF-like transcription factor)
- Bcl6 (BCL6, transcription repressor)
- Bmal2 (basic helix-loop-helix ARNT like 2)
- Cc2d1b (coiled-coil and C2 domain containing 1B)
- Cebpe (CCAAT/enhancer binding protein epsilon)
- Ciart (circadian associated repressor of transcription)
- Dach1 (dachshund family transcription factor 1)
- Dlx3 (distal-less homeobox 3)
- Dlx4 (distal-less homeobox 4)
- Dmtf1 (cyclin D binding myb-like transcription factor 1)
- Ebf4 (EBF transcription factor 4)
- En1 (engrailed homeobox 1)
- Fezf1 (Fez family zinc finger 1)
- Fos (Fos proto-oncogene, AP-1 transcription factor subunit)
- Fosb (FosB proto-oncogene, AP-1 transcription factor subunit)
- Foxf1 (forkhead box F1)
- Foxi1 (forkhead box I1)
- Foxj2 (forkhead box J2)
- Foxo1 (forkhead box O1)
- Foxo3 (forkhead box O3)
- Foxp4 (forkhead box P4)
- Gata2 (GATA binding protein 2)
- Gata4 (GATA binding protein 4)
- Gcm1 (glial cells missing transcription factor 1)
- Gli1 (GLI family zinc finger 1)
- Gmeb1 (glucocorticoid modulatory element binding protein 1)
- Grhl1 (grainyhead-like transcription factor 1)
- Gsc (goosecoid homeobox)
- Gsx1 (GS homeobox 1)
- Gzf1 (GDNF-inducible zinc finger protein 1)
- Helt (helt bHLH transcription factor)
- Hesx1 (HESX homeobox 1)
- Heyl (hes-related family bHLH transcription factor with YRPW motif-like)
- Hnf1a (HNF1 homeobox A)
- Hoxa10 (homeobox A10)
- Hoxa13 (homeo box A13)
- Hoxb3 (homeo box B3)
- Hoxb7 (homeo box B7)
- Hoxc11 (homeobox C11)
- Hsf4 (heat shock transcription factor 4)
- Insm1 (INSM transcriptional repressor 1)
- Irf3 (interferon regulatory factor 3)
- Irf4 (interferon regulatory factor 4)
- Irf9 (interferon regulatory factor 9)
- Irx3 (iroquois homeobox 3)
- Jun (Jun proto-oncogene, AP-1 transcription factor subunit)
- Jund (JunD proto-oncogene, AP-1 transcription factor subunit)
- Klf1 (KLF transcription factor 1)
- Klf5 (KLF transcription factor 5)
- Klf7 (KLF transcription factor 7)
- Mafa (MAF bZIP transcription factor A)
- Mafb (MAF bZIP transcription factor B)
- Mef2b (myocyte enhancer factor 2B)
- Meis2 (Meis homeobox 2)
- Meox1 (mesenchyme homeobox 1)
- Mesp1 (mesoderm posterior bHLH transcription factor 1)
- Mixl1 (Mix paired-like homeobox 1)
- Mtf1 (metal-regulatory transcription factor 1)
- Mxd1 (max dimerization protein 1)
- Nfatc2 (nuclear factor of activated T-cells 2)
- Nhlh2 (nescient helix loop helix 2)
- Nkx2-6 (NK2 homeobox 6)
- Nkx2-8 (NK2 homeobox 8)
- Nkx6-2 (NK6 homeobox 2)
- Nkx6-3 (NK6 homeobox 3)
- Nr2e3 (nuclear receptor subfamily 2, group E, member 3)
- Nr2f1 (nuclear receptor subfamily 2, group F, member 1)
- Nr5a1 (nuclear receptor subfamily 5, group A, member 1)
- Nrl (neural retina leucine zipper)
- Onecut2 (one cut homeobox 2)
- Ovol1 (ovo like transcriptional repressor 1)
- Patz1 (POZ (BTB) and AT hook containing zinc finger 1)
- Pax4 (paired box 4)
- Pdx1 (pancreatic and duodenal homeobox 1)
- Pitx1 (paired-like homeodomain 1)
- Pitx3 (paired-like homeodomain 3)
- Pknox1 (PBX/knotted 1 homeobox 1)
- Plag1 (PLAG1 zinc finger)
- Pou2f3 (POU class 2 homeobox 3)
- Pou4f2 (POU class 4 homeobox 2)
- Pou4f3 (POU class 4 homeobox 3)
- Ppara (peroxisome proliferator activated receptor alpha)
- Prrx1 (paired related homeobox 1)
- Rara (retinoic acid receptor, alpha)
- Rax (retina and anterior neural fold homeobox)
- Relb (RELB proto-oncogene, NF-kB subunit)
- Rreb1 (ras responsive element binding protein 1)
- Satb2 (SATB homeobox 2)
- Six1 (SIX homeobox 1)
- Six5 (SIX homeobox 5)
- Six6 (SIX homeobox 6)
- Skil (SKI-like proto-oncogene)
- Smad3 (SMAD family member 3)
- Smad4 (SMAD family member 4)
- Smad5 (SMAD family member 5)
- Sox10 (SRY-box transcription factor 10)
- Sox11 (SRY-box transcription factor 11)
- Sox18 (SRY-box transcription factor 18)
- Sp3 (Sp3 transcription factor)
- Stat3 (signal transducer and activator of transcription 3)
- Tcf12 (transcription factor 12)
- Tcf7l2 (transcription factor 7 like 2)
- Tcfl5 (transcription factor like 5)
- Tead4 (TEA domain transcription factor 4)
- Tfcp2l1 (transcription factor CP2-like 1)
- Zbtb14 (zinc finger and BTB domain containing 14)
- Zbtb16 (zinc finger and BTB domain containing 16)
- Zbtb17 (zinc finger and BTB domain containing 17)
- Zbtb7b (zinc finger and BTB domain containing 7B)
- Zfp395 (zinc finger protein 395)
- Zfp639 (zinc finger protein 639)
- Zgpat (zinc finger CCCH-type and G-patch domain containing)
- Znf750 (zinc finger protein 750)

Genes annotated directly: enables, IEA; IBA; ISO (14):
- Tbx20 (T-box transcription factor 20)
- Nfe2l2 (NFE2 like bZIP transcription factor 2)
- Tbx15 (T-box transcription factor 15)
- E2f8 (E2F transcription factor 8)
- Hnf4a (hepatocyte nuclear factor 4, alpha)
- Tbx6 (T-box transcription factor 6)
- E2f4 (E2F transcription factor 4)
- Tbr1 (T-box brain transcription factor 1)
- Nfe2l3 (NFE2 like bZIP transcription factor 3)
- Nfat5 (nuclear factor of activated T-cells 5)
- Tbx2 (T-box transcription factor 2)
- Tbxt (T-box transcription factor T)
- Tbx3 (T-box transcription factor 3)
- Tbx18 (T-box transcription factor 18)

Genes annotated directly: enables, ISS; IBA; IEA; ISO (4):
- Gata1 (GATA binding protein 1)
- Sox8 (SRY-box transcription factor 8)
- Sox9 (SRY-box transcription factor 9)
- Nr1d2 (nuclear receptor subfamily 1, group D, member 2)

Genes annotated directly: enables, ISS; IBA; ISO (4):
Bmal1 Nkx2-1 Nkx2-5 Tp53

Shown not to apply (4):
- LOC120099304 (doublesex- and mab-3-related transcription factor C1-like): enables, IBA
- Pasd1 (PAS domain containing repressor 1): enables, IBA
- Dmrtc1c1 (DMRT-like family C1c1): enables, IBA
- Dmrtc1a (DMRT-like family C1a): enables, IBA

Further genes annotated to more specific terms (26):
- Ahr (aryl hydrocarbon receptor)
- Atoh8 (atonal bHLH transcription factor 8)
- Bhlha15 (basic helix-loop-helix family, member a15)
- Bhlhe22 (basic helix-loop-helix family, member e22)
- Bhlhe23 (basic helix-loop-helix family, member e23)
- Creb3l1 (cAMP responsive element binding protein 3-like 1)
- Cry1 (cryptochrome circadian regulator 1)
- Esrrg (estrogen-related receptor gamma)
- Hand2 (heart and neural crest derivatives expressed 2)
- Hmga2 (high mobility group AT-hook 2)
- Mybbp1a (MYB binding protein 1a)
- Neurod2 (neuronal differentiation 2)
- Neurod4 (neuronal differentiation 4)
- Neurog1 (neurogenin 1)
- Neurog2 (neurogenin 2)
- Nr3c2 (nuclear receptor subfamily 3, group C, member 2)
- Olig1 (oligodendrocyte transcription factor 1)
- Olig2 (oligodendrocyte transcription factor 2)
- Olig3 (oligodendrocyte transcription factor 3)
- Prmt5 (protein arginine methyltransferase 5)
- Rxrg (retinoid X receptor gamma)
- Spz1 (spermatogenic leucine zipper 1)
- Tcf21 (transcription factor 21)
- Trim24 (tripartite motif-containing 24)
- Twist1 (twist family bHLH transcription factor 1)
- Usf1 (upstream transcription factor 1)

Identifier: GO:0000978
Parent terms: is a RNA polymerase II transcription regulatory region sequence-specific DNA binding; is a cis-regulatory region sequence-specific DNA binding
Child terms with annotated genes: serum response element binding (1); sterol response element binding (3); estrogen response element binding (11); cAMP response element binding (11); carbohydrate response element binding (1); retinoic acid-responsive element binding (7); RNA polymerase II cis-regulatory region sequence-specific DNA binding, bending (1); vitamin D response element binding (3); E-box binding (58); N-box binding (1)
